Relations of Homo sapiens NHP2 in curated interaction databases, through Pathway Commons

NHP2 interacts with ARGLU1 (IntAct/BioGRID) [PMID 30698747, 35271311]; ARHGEF10L (BioGRID) [PMID 32203420]; ATG16L1 (BioGRID) [PMID 30196744]; BCHE (IntAct/BioGRID) [PMID 28514442]; BIRC3 (BioGRID) [PMID 30948266]; BMI1 (BioGRID) [PMID 24457600]; BTF3 (BioGRID) [PMID 33644029]; CAND1 (IntAct/BioGRID) [PMID 21145461]; CHMP4C (BioGRID) [PMID 31586073]; CIT (BioGRID) [PMID 31586073]; COX15 (IntAct/BioGRID) [PMID 29128334]; CWF19L2 (BioGRID) [PMID 35271311]; DAXX (BioGRID) [PMID 25416818]; DDX21 (BioGRID) [PMID 33961781]; DKC1 (IntAct/BioGRID) [PMID 19095616, 19179534, 22939629, 26344197, 33883742, 33961781 and 2 more]; DLST (IntAct/BioGRID) [PMID 29128334]; DOT1L (BioGRID) [PMID 35850772]; EFTUD2 (BioGRID) [PMID 28515276]; EIF5B (BioGRID) [PMID 26344197]; ESR1 (IntAct/BioGRID) [PMID 31527615]; ESR2 (BioGRID) [PMID 29509190]; FBL (BioGRID) [PMID 26344197]; FBXO33 (BioGRID) [PMID 24981860]; FN1 (IntAct/BioGRID) [PMID 19738201]; FOXK2 (IntAct/BioGRID) [PMID 25609649].
NHP2 interacts with FOXO1 (BioGRID) [PMID 36964488]; GAR1 (IntAct/BioGRID) [PMID 22939629, 24981860, 26344197, 26496610, 33883742]; GPA33 (BioGRID) [PMID 33852194]; H1-1 (BioGRID) [PMID 26186194]; H3C1 (BioGRID) [PMID 36089195]; H3C10 (BioGRID) [PMID 36089195]; H3C11 (BioGRID) [PMID 36089195]; H3C12 (BioGRID) [PMID 36089195]; H3C2 (BioGRID) [PMID 36089195]; H3C3 (BioGRID) [PMID 36089195]; H3C4 (BioGRID) [PMID 36089195]; H3C6 (BioGRID) [PMID 36089195]; H3C7 (BioGRID) [PMID 36089195]; H3C8 (BioGRID) [PMID 36089195]; H4C1 (BioGRID) [PMID 30804502]; H4C11 (BioGRID) [PMID 30804502]; H4C12 (BioGRID) [PMID 30804502]; H4C13 (BioGRID) [PMID 30804502]; H4C14 (BioGRID) [PMID 30804502]; H4C15 (BioGRID) [PMID 30804502]; H4C16 (BioGRID) [PMID 30804502]; H4C2 (BioGRID) [PMID 30804502]; H4C3 (BioGRID) [PMID 30804502]; H4C4 (BioGRID) [PMID 30804502]; H4C5 (BioGRID) [PMID 30804502].
NHP2 interacts with H4C6 (BioGRID) [PMID 30804502]; H4C8 (BioGRID) [PMID 30804502]; H4C9 (BioGRID) [PMID 30804502]; HABP4 (BioGRID) [PMID 28695742]; HDLBP (BioGRID) [PMID 36244648]; HMBOX1 (IntAct) [PMID 23685356]; HMGCS1 (BioGRID) [PMID 19953087]; HNRNPH1 (BioGRID) [PMID 26760575]; HSPA1A (BioGRID) [PMID 32687490]; HSPA1B (BioGRID) [PMID 32687490]; HSPA7 (BioGRID) [PMID 32687490]; HTT (IntAct) [PMID 32814053]; IFI16 (BioGRID) [PMID 25693804]; IKBKG (IntAct/BioGRID) [PMID 20098747]; IKZF1 (BioGRID) [PMID 35583604]; IKZF3 (BioGRID) [PMID 35583604]; JMJD6 (IntAct/BioGRID) [PMID 23455924]; KIF20A (BioGRID) [PMID 31586073]; LIN28A (IntAct/BioGRID) [PMID 24778252, 34816099]; LIN28B (BioGRID) [PMID 24778252]; LMNA (BioGRID) [PMID 25948554]; LYAR (IntAct/BioGRID) [PMID 17353931, 33961781]; MAFB (BioGRID) [PMID 31822558]; MAP4K2 (BioGRID) [PMID 32640226]; MEN1 (BioGRID) [PMID 35850772].
NHP2 interacts with MNDA (IntAct/BioGRID) [PMID 25665578]; MRPL17 (BioGRID) [PMID 24981860]; MRPL18 (BioGRID) [PMID 24981860]; MRPL19 (BioGRID) [PMID 24981860]; MRPL21 (BioGRID) [PMID 24981860]; MRPL27 (BioGRID) [PMID 24981860]; MRPL30 (BioGRID) [PMID 24981860]; MRPL38 (BioGRID) [PMID 24981860]; MRPL39 (BioGRID) [PMID 24981860]; MRPL4 (BioGRID) [PMID 24981860]; MRPL49 (BioGRID) [PMID 24981860]; MRPL50 (BioGRID) [PMID 24981860]; MYC (BioGRID) [PMID 29467282, 35013218]; MYCN (BioGRID) [PMID 35013218]; MYL2 (IntAct/BioGRID) [PMID 21988832]; MYO9A (BioGRID) [PMID 32203420]; NAF1 (IntAct/BioGRID) [PMID 19095616, 26344197, 26496610]; NEDD4 (BioGRID) [PMID 19953087]; NEDD4L (BioGRID) [PMID 19953087]; NOL12 (BioGRID) [PMID 26186194]; NOLC1 (BioGRID) [PMID 26399832]; NOP10 (IntAct/BioGRID) [PMID 25416956, 25910212, 26344197, 30021884, 31515488, 32296183 and 2 more]; NOP58 (BioGRID) [PMID 22939629]; NOS1AP (IntAct/BioGRID) [PMID 25814554]; NR2C2 (BioGRID) [PMID 30463901].
NHP2 interacts with NR3C1 (BioGRID) [PMID 31182584]; NSD2 (BioGRID) [PMID 31248990]; NUPR1 (BioGRID) [PMID 32780723]; PHB1 (BioGRID) [PMID 27025967]; PIH1D1 (BioGRID) [PMID 28515276]; PPP1CC (BioGRID) [PMID 30344098]; PRNP (IntAct/BioGRID) [PMID 18482256]; PTGES3 (BioGRID) [PMID 35831314]; PURA (BioGRID) [PMID 24981860]; RAF1 (BioGRID) [PMID 36244648]; RC3H2 (BioGRID) [PMID 30209976]; RNF2 (BioGRID) [PMID 24457600]; RRP1B (IntAct) [PMID 20926688]; RSPH1 (IntAct) [PMID 35914814]; RSRC1 (BioGRID) [PMID 35271311]; SERBP1 (BioGRID) [PMID 28695742]; SMG6 (BioGRID) [PMID 35831314]; SNORA10 (BioGRID) [PMID 33852194]; SNORA24 (BioGRID) [PMID 33852194]; SNORA64 (BioGRID) [PMID 33852194]; SNORA66 (BioGRID) [PMID 33852194]; SNORA75 (BioGRID) [PMID 33852194]; SOX2 (BioGRID) [PMID 21280222]; SRSF10 (BioGRID) [PMID 24981860]; SRSF5 (BioGRID) [PMID 33961781].
NHP2 interacts with SRSF6 (BioGRID) [PMID 35271311]; SSB (BioGRID) [PMID 24981860]; SSBP1 (BioGRID) [PMID 24981860]; SUB1 (BioGRID) [PMID 35271311]; SUZ12 (BioGRID) [PMID 24457600]; TCOF1 (BioGRID) [PMID 26399832]; TERC (BioGRID) [PMID 18082603]; TERT (IntAct) [PMID 33883742]; TRA2B (BioGRID) [PMID 24981860]; TRAF6 (IntAct) [PMID 17353931]; TRIB1 (BioGRID) [PMID 33852194]; UBE2I (BioGRID) [PMID 33852194, 34133714]; UBE2O (BioGRID) [PMID 36273042]; UBR5 (BioGRID) [PMID 31365120]; USP36 (BioGRID) [PMID 33852194]; UTP23 (BioGRID) [PMID 28082392]; WDR48 (IntAct/BioGRID) [PMID 19615732]; WDR5 (BioGRID) [PMID 33022573]; WRAP53 (IntAct/BioGRID) [PMID 33883742, 35831314]; XPO1 (BioGRID) [PMID 26673895]; YBX1 (IntAct/BioGRID) [PMID 24981860]; ZBTB2 (BioGRID) [PMID 33301849]; ZC3H18 (BioGRID) [PMID 29298432]; ZNF131 (BioGRID) [PMID 26841866]; ZRANB1 (BioGRID) [PMID 35944360].
NHP2 is in a complex with DKC1 (IntAct/CORUM) [PMID 14681455, 18082603, 19179534, 20351177, 26400640, 26581521 and 4 more]; GAR1 (IntAct/CORUM) [PMID 14681455, 18082603, 19179534, 20351177, 26400640, 26581521 and 4 more]; NOP10 (IntAct/CORUM) [PMID 14681455, 18082603, 19179534, 20351177, 26400640, 26581521 and 4 more]; SMG6 (CORUM) [PMID 19179534]; TERT (IntAct/CORUM) [PMID 14681455, 18082603, 19179534, 20351177, 26400640, 26581521 and 4 more]; WRAP53 (IntAct/CORUM) [PMID 14681455, 18082603, 19179534, 20351177, 26400640, 26581521 and 4 more].